Organism: Rattus norvegicus
Source: Alliance of Genome Resources disease annotations
Evidence codes: IEA electronic annotation

Associated genes (1):
- Dlg4 (discs large MAGUK scaffold protein 4): implicated via orthology, IEA based on DLG4 (Hsa)

Disease: autosomal dominant intellectual developmental disorder 62
An autosomal dominant intellectual developmental disorder that has material basis in caused by heterozygous mutation in the DLG4 gene on chromosome 17p13.
Identifier: DOID:0061035
Synonyms: autosomal dominant mental retardation 62; DLG4-RELATED SYNAPTOPATHY; intellectual developmental disorder 62; MRD62
Parent terms: is a autosomal dominant intellectual developmental disorder
